GO term: alpha-amylase activity
Species: Macaca mulatta
Database: Gene Ontology annotations
Description: Catalysis of the endohydrolysis of (1->4)-alpha-D-glucosidic linkages in polysaccharides containing three or more alpha-(1->4)-linked D-glucose units.
Identifier: GO:0004556
Parent terms: is a amylase activity
Aspect: molecular function
Evidence codes: IBA biological aspect of ancestor; IEA electronic annotation

Genes annotated directly (3):
- AMY2B (amylase, alpha 2B (pancreatic)): enables, IEA
- LOC114669773 (pancreatic alpha-amylase): enables, IEA; IBA
- LOC713027 (pancreatic alpha-amylase): enables, IBA; IEA
